Baiomys taylori: curated Gene Ontology annotations
Source: UniProt-GOA
Evidence codes: ISS sequence or structural similarity

NADH dehydrogenase (ubiquinone) activity (molecular function, GO:0008137)
- MT-ND3 (NADH-ubiquinone oxidoreductase chain 3): enables, ISS

mitochondrial inner membrane (cellular component, GO:0005743)
- MT-ND3: located in, ISS

mitochondrial electron transport, NADH to ubiquinone (biological process, GO:0006120)
- MT-ND3: involved in, ISS
